# metacyclic form

Organism: Homo sapiens
Source: Harmonizome dataset TISSUES Text-mining Tissue Protein Expression Evidence Scores
Set type: tissue
Association: protein-tissue associations from automated text-mining of biomedical literature
Measurement: association by text-mining

The parasite (Leishmania or Trypanosoma) differentiates into its infective, but non-replicative, metacyclic form. (BRENDA Tissue and Enzyme Source Ontology, BTO_0002487)

Genes (32):
- ESYT2 (extended synaptotagmin 2)
- MUC5B (mucin 5B, oligomeric mucus/gel-forming)
- SENP3 (SUMO specific peptidase 3)
- VPS4A (vacuolar protein sorting 4 homolog A)
- PTDSS1 (phosphatidylserine synthase 1)
- APOE (apolipoprotein E)
- GPLD1 (glycosylphosphatidylinositol specific phospholipase D1)
- ADGRL1 (adhesion G protein-coupled receptor L1)
- USP9X (ubiquitin specific peptidase 9 X-linked)
- ADD1 (adducin 1)
- MAT1A (methionine adenosyltransferase 1A)
- TCN2 (transcobalamin 2)
- SKAP2 (src kinase associated phosphoprotein 2)
- SDHB (succinate dehydrogenase complex iron sulfur subunit B)
- PRDX6 (peroxiredoxin 6)
- PTPRC (protein tyrosine phosphatase receptor type C)
- PLA2G7 (phospholipase A2 group VII)
- SFTPB (surfactant protein B)
- PTAFR (platelet activating factor receptor)
- CD4 (CD4 molecule)
- PTS (6-pyruvoyltetrahydropterin synthase)
- CD69 (CD69 molecule)
- NOS1 (nitric oxide synthase 1)
- CD5 (CD5 molecule)
- IDH2 (isocitrate dehydrogenase (NADP(+)) 2)
- GSN (gelsolin)
- CDK1 (cyclin dependent kinase 1)
- ACP3 (acid phosphatase 3)
- PFKM (phosphofructokinase, muscle)
- PTPRD (protein tyrosine phosphatase receptor type D)
- PTPN12 (protein tyrosine phosphatase non-receptor type 12)
- TRAC (T cell receptor alpha constant)
